sno(s)RNA transcription
Aspergillus nidulans FGSC A4, Gene Ontology annotations

The synthesis of snoRNA class RNA (also referred to as sRNA in Archaea) from a DNA template.

Identifier: GO:0009302
Parent terms: is a DNA-templated transcription; is a sno(s)RNA metabolic process
Aspect: biological process
Evidence codes: IEA electronic annotation

Genes annotated directly (1):
- ANIA_08853 (translation termination factor snpA): involved in, IEA
